Organism: Homo sapiens
Source: PTMsigDB
Category: kinase substrate sites curated by PhosphoSitePlus

Substrates and sites (108):
- ACACA (acetyl-CoA carboxylase alpha): S80
- ACACB (acetyl-CoA carboxylase beta): S222
- ACSS2 (acyl-CoA synthetase short chain family member 2): S659
- ALDH2 (aldehyde dehydrogenase 2 family member): T356
- AMOTL1 (angiomotin like 1): S793
- ATG9A (autophagy related 9A): S761
- BECN1 (beclin 1): S93; T388; S96; S90
- BRAF (B-Raf proto-oncogene, serine/threonine kinase): S729
- BTRC (beta-transducin repeat containing E3 ubiquitin protein ligase): S82
- CCNY (cyclin Y): S326
- CD274 (CD274 molecule): S283; S195
- CDKN1B (cyclin dependent kinase inhibitor 1B): T198
- CFTR (CF transmembrane conductance regulator): S737; S768; S813
- CGN (cingulin): S137
- CSNK1E (casein kinase 1 epsilon): S389
- CTBP1 (C-terminal binding protein 1): S158
- CTTN (cortactin): T401
- DDIT3 (DNA damage inducible transcript 3): S30
- DNM1L (dynamin 1L): S637
- DNMT1 (DNA methyltransferase 1): S730
- EEF2K (eukaryotic elongation factor 2 kinase): S398
- EGFR (epidermal growth factor receptor): T892
- EIF2AK3 (eukaryotic translation initiation factor 2 alpha kinase 3): S715; S856
- EP300 (EP300 lysine acetyltransferase): S89
- EPM2A (EPM2A glucan phosphatase, laforin): S25
- ERBB2 (erb-b2 receptor tyrosine kinase 2): T900
- EXO1 (exonuclease 1): S746
- EZH2 (enhancer of zeste 2 polycomb repressive complex 2 subunit): T311
- FANCA (FA complementation group A): S347
- FH (fumarate hydratase): S75
- FOXO1 (forkhead box O1): T649; S22
- FOXO3 (forkhead box O3): S626; S555; T179; S588; S30; S413; S399
- GAPDH (glyceraldehyde-3-phosphate dehydrogenase): S122
- GAPVD1 (GTPase activating protein and VPS9 domains 1): S902
- GBF1 (golgi brefeldin A resistant guanine nucleotide exchange factor 1): T1337
- GFPT1 (glutamine--fructose-6-phosphate transaminase 1): S243; S261
- GLI1 (GLI family zinc finger 1): S408
- GSR (glutathione-disulfide reductase): T507
- HAT1 (histone acetyltransferase 1): S190
- HDAC5 (histone deacetylase 5): S498; S259
- HIPK2 (homeodomain interacting protein kinase 2): S121; T119; T1114
- HNF4A (hepatocyte nuclear factor 4 alpha): S313
- HSF1 (heat shock transcription factor 1): S121
- INSIG1 (insulin induced gene 1): T222
- IRS1 (insulin receptor substrate 1): S794
- JAK1 (Janus kinase 1): S518; S515
- KCNA5 (potassium voltage-gated channel subfamily A member 5): S592; S559
- KIF4A (kinesin family member 4A): S801
- KLC1 (kinesin light chain 1): S521
- KLC2 (kinesin light chain 2): S545; S582
- KPNA2 (karyopherin subunit alpha 2): S105
- LIPE (lipase E, hormone sensitive type): S855
- MAPT (microtubule associated protein tau): T231; S214; S356; S396; S262; S422
- MCU (mitochondrial calcium uniporter): S57
- MKNK1 (MAPK interacting serine/threonine kinase 1): S353
- NEDD4L (NEDD4 like E3 ubiquitin protein ligase): S795
- NET1 (neuroepithelial cell transforming 1): S100
- NFE2L2 (NFE2 like bZIP transcription factor 2): S374; S408; S433
- NOS3 (nitric oxide synthase 3): S1177; S633
- NUCLEOLIN (nucleolin multifunctional protein): S328
- PAQR3 (progestin and adipoQ receptor family member 3): T32
- PARP1 (poly(ADP-ribose) polymerase 1): S177
- PDHA1 (pyruvate dehydrogenase E1 subunit alpha 1): S314; S295
- PFKFB2 (6-phosphofructo-2-kinase/fructose-2,6-biphosphatase 2): S466
- PFKFB3 (6-phosphofructo-2-kinase/fructose-2,6-biphosphatase 3): S461
- PIAS1 (protein inhibitor of activated STAT 1): S510
- POU2F1 (POU class 2 homeobox 1): S335
- PPP1R12C (protein phosphatase 1 regulatory subunit 12C): S452
- PPP1R3C (protein phosphatase 1 regulatory subunit 3C): S293; S33
- PPP2R5C (protein phosphatase 2 regulatory subunit B'gamma): S298; S336
- PRKAA1 (protein kinase AMP-activated catalytic subunit alpha 1): S494; T388; S486; S496; T183; S360
- PRKAB1 (protein kinase AMP-activated non-catalytic subunit beta 1): S108; S174; T158; T80; S177; S24; T148
- PRKN (parkin RBR E3 ubiquitin protein ligase): S9
- PRPS1 (phosphoribosyl pyrophosphate synthetase 1): S180
- PRPS2 (phosphoribosyl pyrophosphate synthetase 2): S180
- PTS (6-pyruvoyltetrahydropterin synthase): T58
- RACK1 (receptor for activated C kinase 1): T50
- RASAL2 (RAS protein activator like 2): S351
- RBBP7 (RB binding protein 7, chromatin remodeling factor): S314
- RPTOR (regulatory associated protein of MTOR complex 1): S792; S722
- RRN3 (RNA polymerase I transcription factor RRN3): S635
- RUNX2 (RUNX family transcription factor 2): S118
- SCN5A (sodium voltage-gated channel alpha subunit 5): T101
- SIRT2 (sirtuin 2): T101
- SIRT7 (sirtuin 7): T153
- SKP2 (S-phase kinase associated protein 2): S256
- SLC12A1 (solute carrier family 12 member 1): S130
- SLC12A2 (solute carrier family 12 member 2): S77; S242
- SNX17 (sorting nexin 17): S437
- SQSTM1 (sequestosome 1): S294
- SREBF1 (sterol regulatory element binding transcription factor 1): S372
- SRSF1 (serine and arginine rich splicing factor 1): S133
- STBD1 (starch binding domain 1): S175
- STIM1 (stromal interaction molecule 1): S521; S257
- SYK (spleen associated tyrosine kinase): S178
- TBC1D1 (TBC1 domain family member 1): T596; S237
- TET2 (tet methylcytosine dioxygenase 2): S99
- TNNI3 (troponin I3, cardiac type): S23; S150; S24
- TP53 (tumor protein p53): T18; S20
- TP53BP1 (tumor protein p53 binding protein 1): S1317
- TP73 (tumor protein p73): S426
- TSC2 (TSC complex subunit 2): S1387
- TXNIP (thioredoxin interacting protein): S308
- ULK1 (unc-51 like autophagy activating kinase 1): S638; S556; S317
- USP10 (ubiquitin specific peptidase 10): S76
- VASP (vasodilator stimulated phosphoprotein): T278
- YAP1 (Yes1 associated transcriptional regulator): S61; S94
- ZNF692 (zinc finger protein 692): S470

Kinase: AMPKA1/PRKAA1
